# CCAUCAC

Organism: Homo sapiens
Source: miEAA, miRBase Seed family mature

microRNAs (1):
- hsa-miR-6884-3p
